Pathway: Gamma-aminobutyric acid synthesis
Species: Rattus norvegicus
Database: PANTHER Pathway, Enrichment Map gene sets
Identifier: P04384
Note: members projected from human orthologs

Genes (5):
Abat, Aldh5a1, Csad, Gad1, Gad2
